Organism: Homo sapiens
Source: ChEA3 tissue library, brain
Content: genes co-expressed with the factor in samples of this tissue

Co-expressed genes (300):
SLC9A3P1, RP11-485B17.10, CCNT2P1, FARSB, CNN3, MIS18BP1, CCT4P2, CRBN, CTD-2006C1.10, KPNA3, CTD-2339M3.1, C20orf96, AP001331.1, BNIP3P39, GOLGA8K, RP11-366M4.11, RP11-349G13.1, RP11-627K11.3, CTD-2010I16.1, PRDX3P1, OIT3, ZNF415, AC087163.2, TRIM60P14, RPL34P21,
CACNA1F, RPS10P28, CTSE, RP11-378I6.3, MTND1P3, RP11-667M19.9, SLC25A33, SLC25A6P3, RP11-24B13.2, CNOT7P2, RP11-241F15.10, AC079355.1, GOLGA8T, RAD21, PHB1P12, ACIN1, OCLN, AC009120.3, ZNF839P1, SMYD4, ZNF185, IGHV3-38, RP4-659I19.1, KLK15, RP11-713P14.1,
ASS1P5, RP4-539M6.18, PAQR9, MORF4L1P5, C2orf69P1, GOLGA8Q, AF186192.5, BP-2168N6.1, PPY, OPTC, ZNF33BP1, IGHEP2, RSPH3, AC010894.4, IFT74, NBR1, MOCS1P1, RPL31P58, RC3H2, SLC10A1, IPO5P1, KCNG4, SIL1, NT5DC4, SLC16A9,
RP1-7G5.5, RP11-1415C14.4, SLC5A12, SUGT1P3, RNMT, SPACA3, RP11-362F19.2, RP5-1041C10.3, CRLS1, UACA, ZFAND1, CUL4AP1, ICAM4, TMEM78, RP11-290L7.5, GDAP2, CHIT1, EBLN2, RP3-468K18.7, LYL1, RP11-27I1.4, RP11-157E21.2, ZC3H4, CYP4F62P, KEL,
RPL23AP10, TYMP, FANCF, ZIC2, SPEM1, OTOP1, AC073333.1, RP11-91P24.1, SHPRH, RPSA2, ASCC1, SDHAP3, ACTG1P10, BLZF2P, NKX3-1, HSD17B7, SLC40A1, HLTF, RP11-295B17.6, RGSL1, ATG2B, STMN1, IFRD1, BRWD3, RP11-59H7.1,
RSKR, HNRNPCP10, CH17-248H7.3, SPDYC, PER2, CTD-2313N18.7, SPDYE21, VN1R76P, AC003989.3, CPED1, RP11-235P11.1, CH17-39B16.1, RPS3P2, ZNF141, RARS1P1, TENT5C, CRACR2A, CTC-470E21.1, CTSLP2, RP11-316K19.3, ANO7, FYB2, GPR65, KRAS, RP11-61N20.3,
MAGEB10, FCHO1, LCN12, HBZ, GUSBP2, HNRNPA1P7, OR13C1P, ZNF624, NECTIN4, DNAJC16, CFAP58, PARP15, FBXO40, AKAP13, CTCFL, OR51B4, DUTP2, ALPP, OR6A2, RPSAP70, LHX2, HBM, ZNF562, ACTG1P14, SERP1,
FHDC1, TCL1A, ALG10B, AKAP19, CYP2C44, RPL17P50, CCDC148, RPS7P7, PTBP2, LRP11, CPAP, RP11-820K3.2, C22orf31, BTBD19, ZNF76, HMGN2, LDHAL6CP, TRPS1, ACSM3, TMPRSS12, RP11-170N16.2, CIART, ZDHHC15, SLC25A37, RECQL,
ZNF564, ESCO2, RP11-1415C14.3, SHISAL2A, RNF168, RASSF3, PFN1P4, RP11-110I1.5, IAH1, RP1-149A16.16, SLC37A2, AP006285.1, AP006285.2, POLE3, RDH16, RP1-76C18.1, FOXP1, MYOZ3, ECT2, TSC1, ELAC1, LSM7, RP11-401L13.4, AC010886.2, TTLL10,
RP1-321E8.5, OFCC1, HMGN1P3, HMGN5, FXNP2, GOLGA8IP, OR14A2, MARK2P8, NANOG, LAX1, PEAK3, CLEC4M, TUFT1, ZNF22, GYPE, NOSTRIN, ATAD5, ZNF98, MOCS3, WTAP, PLOD2, GJC1, ZNF516, STIL, ANTXRL,
NDC80, DUOX1, SYDE2, GIPR, AKAP9, UBE2G1, RP11-231P20.6, EXO5, ANXA8, PRDX2, CNTNAP2, RP11-141C7.3, GIGYF2, RPL18P10, ZNF605, MCTP2, PRDX2P4, GSE1, CFAP107, MRPS31P5, AF131215.1, RCOR1, BCL10, DCLRE1C, PELI1,
N4BP2L2, RP11-693N9.2, ATP8B3, NXNL1, FGD5P1, CAPNS2, SLC16A4, SH2D6, DISC1, ZNF841, TRIM61, RP11-506B6.7, SIGLEC10, SLC30A2, AHSP, IL12RB1, TIMM29, ZNF699, MYH13, CIMAP1A, PYY2, SPDYE5, ATP5PDP4, ULK4P1, CTD-2165H16.3

Transcription factor: ZNF878 (zinc finger protein 878)
